# positive regulation of lamellipodium morphogenesis

Organism: Bos taurus
Source: Gene Ontology annotations
Aspect: biological process
Evidence codes: IEA electronic annotation

Any process that activates or increases the frequency, rate or extent of lamellipodium morphogenesis.

Genes annotated directly (3):
- CORO1B (coronin 1B): involved in, IEA
- RREB1 (ras responsive element binding protein 1): involved in, IEA
- SRC (SRC proto-oncogene, non-receptor tyrosine kinase): involved in, IEA

Identifier: GO:2000394
Parent terms: is a positive regulation of developmental process; is a positive regulation of lamellipodium organization; is a regulation of lamellipodium morphogenesis
Regulates: positively regulates lamellipodium morphogenesis
